GATA3 (GATA binding protein 3) (part 9 of 9)
Homo sapiens, GTRD 20.06

Method: at least one ChIP-seq meta-cluster of the factor in the promoter, -1000 to +100 bp from the transcription start site

Bound genes, continued:
PDZPH1P, ATP5MC2, TTLL11, HMGN4, UBE3B, ENSG00000267852, ENSG00000260239, ALDH5A1, PRDM2, AC134772.1, SMARCA4, SNAP29, ICOS, HVCN1, IPMK, IMPG1, RAP2C-AS1, ENSG00000268455, AC137834.2, RPS28, POLR1G, ENSG00000235042, KIAA1671, MND1, UGT2B7,
RND1, SNAP91, AC092944.1, PDGFRB, DUX4L45, CRADD-AS1, LZTFL1, KMT2C, SNX18, CHAMP1, AC079414.1, ENSG00000181222, LINC02348, AC010634.1, ENDOV, RNF185, LAMC1, STARD8, WBP1, JMJD6, ZNF710, WDR31, MIB2, POGK, LRRC38,
ENSG00000225579, ZNF417, CD274, RPS10, S100A2, SLA2, ENSG00000261427, P2RX4, LINC01259, MRPL30, AL008636.1, SNRPD2, RPS3AP37, NUF2, SAMD5, WDR91, C19orf44, SLC26A7, USP3-AS1, IFT122, NRL, PITPNC1, KRT8P12, PITX1-AS1, P3H2-AS1,
LINC02984, DECR2, ENSG00000250740, ENSG00000233590, SECTM1, TOP2B, SLC2A5, FAM217B, MIR193A, ARMC2, AL021578.1, SLC46A3, JAK3, ZFAND2B, RMI2, SNX15, RUSC1, ENSG00000187695, TMEM54, RTL5, DDX49, SIGLEC16, RNA5SP152, ZCWPW2, NANOS3,
FKBP5, SC5D, RAB5C, FH, TMEM79, KIF1C, AC027243.2, AC074050.2, CCDC178, PLA2G1B, IGLV3-19, ENSG00000240216, TMPRSS11BNL, CLDN12, RN7SL181P, TRIM31, ZNF729, RASIP1, EFR3B, PLEKHG6, YAP1-DT, MTFR1, MINDY3, TATDN3, ENSG00000256591,
POMT1, RPL30P13, UNK, EEF1AKMT1, RPS27AP18, PANK1, AL357033.3, MALT1, CDC42SE1, SUPT20H, AL645608.1, AL356017.1, ARSJ, CD82, ENSG00000280308, PTCD2, ZYG11A, AC017104.3, BMP8B, DNAJB11, C17orf100, CIAO1, RBMS1, ADAMTS19, IGSF9B,
ALKBH3-AS1, TSR2, SPTB, TRAF5, AC211476.2, GIPC1, ENSG00000249026, AC010335.1, TMEM106C, DCK, ENSG00000279971, SNORA26, COQ5, TTC12, ZCCHC2, ZSCAN30, AL589990.1, EMX1, SHQ1, CALB2, MIRLET7IHG, AC076968.1, NLN, FNDC5, EEF1DP4,
CTNND1, DHX36, HIF1A-AS3, RPL21P67, EXTL1, TRMT13, LAMB3, UACA, XYLT2, ENSG00000272057, ZNF518A, MIR3193, PIP5K1C, NDUFA2, PNPLA1, MIR153-1, H2BC2P, CYP3A5, C19orf53, ENSG00000267552, MT-TF, AC080188.1, AC015849.2, AL450263.1, MYO1G,
OST4, INSR, RASSF7, MIEF1, CORO6, ZNF675, WASH3P, LINC02052, KMT5C, CYB561A3, CEP126, SORD2P, AC091814.1, NDUFS2, GGH, AL139246.1, TENM2, LINC01585, ITIH4, MIDEAS-AS1, ENSG00000280187, ZSCAN23, SNORD38A, TRBJ2-2P, LINC00160,
ENSG00000253445, NEUROD4, CLDN7, ENSG00000270859, SLC11A2, MEF2C-AS2, ENSG00000233868, SCMH1-DT, SOWAHA, SNORD12C, ENSG00000234261, ACSF2, CHEK2, HEATR5B, NUP43, AC108058.1, ENSG00000277319, FHL3, CAND2, LRRIQ3, MTRFR, LOC100421273, ENSG00000266891, MIR548M, KIFC1,
ZNF799, REL, SEMA4D, B4GALT6, IKZF1, HSD17B7P2, SEC61A2, LINC01619, SMG7-AS1, ENSG00000228335, RPL5P11, ENSG00000254233, RGN, ZBTB12, RELL1, EXO5, IGLJ5, AP001043.1, ENSG00000281873, ENSG00000228791, AC011998.3, GBP2, MPPE1, MANEALP1, PRDM1,
ENSG00000266910, AC013472.2, SCG2, MXD3, LOC388248, CD300LD-AS1, BAG6, OSGEPL1, TFAM, ENSG00000224086, LOC100128770, ENSG00000279970, HAUS2, RBM47, ATG16L2, TMEM161A, UBOX5, SLC22A11, ENSG00000263917, C9orf72, ENSG00000231031, KITLG, ITGB3, MAP2K4P1, TTLL1,
AC023669.1, C10orf90, ENSG00000237775, ENSG00000250600, TSPAN18, C3, CCDC127, MYOF, ENSG00000267692, TUBB, ENSG00000283189, FHIP2A, ENSG00000188850, SMAP1, CWF19L1, WHAMM, CASP4LP, CSKMT, STK38L, GPSM1, NOL4L, SLC25A27, E2F8, ARHGAP4, CNOT9,
TEX30, RIMKLA, SLC4A2, DNAAF9, RNA5SP204, NANP, HOXC-AS1, GPR88, CAB39L, ENSG00000231467, ENSG00000255139, SNAP25-AS1, ENSG00000258244, METTL18, EIF5B, RAB22A, LINC01152, MFGE8, SLC19A1, ZNF595, CREBRF, NOL10, TMPRSS11D, ZNF107, ENSG00000265888,
CCT6A, VIPR2, ENSG00000258179, DRC8, ENSG00000188223, RNU6-546P, RBM22, ENSG00000279507, AC079305.1, HSDL1, ATXN7L3, DCAF13, RNU6-1008P, PGAP1, MBOAT4, DHDDS, ENSG00000270024, LIG3, LOC105371735, STPG1, ZBTB17, UBP1, AC007881.3, LOC124900228, MGC16275,
NREP, CCND1, FAM20A, AP001267.1, DIAPH1, ANKRD44, KLHDC8B, STAT2, PQBP1, LHFPL6, KCTD11, MIR3663, PROM2, ENSG00000233028, AL139246.4, ENSG00000167774, RN7SL778P, CES4A, AC022395.1, N4BP3, RNY3P2, RNU2-37P, BTN1A1, LINC02274, ENSG00000214727,
DPPA3P7, AC012456.2, ENSG00000279161, RCOR3, POLR2H, CSGALNACT2-DT, MRPL40, ENSG00000255236, CHN2, NEK8, TANC1, HCFC1-AS1, AC019131.1, AC010542.4, ENSG00000204529, ENSG00000278943, SLC12A4, RNFT1, FOSB, AC103591.3, HEATR5A, AP001021.3, ENSG00000257379, TAB1, AC048341.2,
KRTAP9-6, RPS2, TCEAL4, TRBJ2-5, CNOT4, RPS2P37, SRC, PBXIP1, CHPT1, CEACAM22P, CYP4F26P, ADGRE1, TEX22, AC246785.3, HEATR6, DDX3P2, AC100801.1, MRGBP, PARD3, LIPE, ENSG00000267751, CD22, FAM199X, PFKFB3, NME5,
ATP1A1-AS1, SLC25A15, FGR, CMTM3, SNHG1, ENSG00000240751, MTCP1, ABTB3, RGS13, DNAJC2, TMED10, TTF2, ENSG00000260729, LINC03102, AKR1B10P2, MCRIP2, AL591895.1, RNU7-7P, ANKHD1-EIF4EBP3, VIT, RFC2, TNFSF9, ZNF333, LAPTM5, ARLN,
PTDSS2, SHISA2, DSG1-AS1, SPACA5, CLASP2, RAB39A, AC008738.1, EFCAB6, RRN3, ENSG00000263212, LPCAT2BP, BMPR1B, GOPC, AC004160.1, ENSG00000273537, ENSG00000281676, HIPK1-AS1, LOC124904411, AC084291.1, ENSG00000274637, PLEKHB2, AC079760.1, CPLX2, SLC26A6, TOX3,
SLC7A11-AS1, MIR626, GAS1RR, ENSG00000231468, MEMO1, CALML5, SBF2-AS1, C9orf78, NUMA1, RASAL2-AS1, ENSG00000228175, MCPH1-DT, AC100793.4, IGHV3-30-2, ENSG00000280299, SLC30A10, RPL5P19, LINC02465, GTPBP6, UTP11, LOC124906194, SHROOM1, ENSG00000260281, UNC80, AURKAIP1,
RNA5SP222, ENSG00000274579, ENSG00000279572, WDR5B-DT, ENSG00000213170, RPL31P55, NCOR2, PDE8A, ZC3H12B, LOC127814295, AC008115.3, NDUFC2, SUGCT, RC3H1, BMPR1AP1, SNHG4, ANKRD20A5P, ARHGEF2-AS2, TARBP2, SLC43A3, LRRTM3, PEMT, HEXA-AS1, PLEKHB1, TIAL1P1,
C11orf58, ENSG00000229473, KANSL3, BCL10, NRXN1, ZDHHC21, ENSG00000251131, ENSG00000279209, PPP1R12A-AS1, MIR649, GTF2IRD2B, LINC01191, LINC01104, POLH, SMAGP, TSPAN4, GDPD4, NISCH, RNU2-20P, PRPS2, MAGI1, USP54, SAMSN1, PTPN11, ENSG00000266708,
ANXA11, SNORD37, MCOLN2, ARID3B, PCDHB13, MRPS25, RHOA, SLC30A6, ABAT, ENSG00000271414, DIS3L2, OASL, ENSG00000233639, CD27-AS1, MAPKAPK5P1, RNA5SP331, ENSG00000232487, TUBB8, MTHFD2P1, RPS20P23, MIR4314, RAB27A, LOC105372524, SMARCA2, ENSG00000248275,
TSPAN10, LOC101929460, ENSG00000263312, CLCA1, AC009093.2, AL136368.1, ZNF235, DAGLA, ATOSB, IL19, OR10W1, FAAP20, PDIA6, ENSG00000178457, FAM149B1, AC087623.1, ENSG00000226954, ENSG00000259753, AL512652.1, ITPKC, NUDT2, PRTG, EYS, LY6D, AC245014.1,
CCSER2, IDI2-AS1, ELP4, CUL5, LOC124904671, ATAD3A, MT-ND2, ACSL4, TSC2, CNIH3-AS2, CLIP1, EPHA2, LCMT1-AS2, SRGAP2, TCF4, PMS2P4, HHLA2, TFAP2B, LINC00543, FHIP1A-DT, CEBPA-DT, RFT1, TRAV8-4, ENSG00000259430, IFT27,
RN7SL494P, LINC01409, PNLIPRP3, GRIK2, ENSG00000248569, SCAT2, RNA5S6, AL138885.2, TSACC, MXI1, RN7SL697P, C4BPB, MKS1, RTP5, DICER1-AS1, AL357033.1, SELENOK, AL358072.1, DHX8, GTPBP8, RNU6-1272P, SELENOOLP, REN, AL049795.2, LINC01558,
AC113615.1, MTUS2, COPS7A, THAP9-AS1, ANKRD17, DEGS1, ENSG00000250340, TSPOAP1-AS1, PSMC4, TTLL7-IT1, TMEM74, EBP, ENSG00000212528, TIMM50, TENM3, LINC01300, MIR3912, ATAD2, DNAJC30, CD8A, ANO9, EPM2A, AL355994.3, ENSG00000266013, TMEM183A,
PDXDC2P, ENSG00000271538, ENSG00000239254, MIR1245B, MIR378H, LINC00364, ASMER1, RPL17, BRD10, ENSG00000267827, AC009806.1, THOC6, SLC35E4, CXCL2, PRKN, GOLGA5, FCSK, ATG9B, LOC101928994, ENSG00000261804, ENSG00000283064, RNA5SP318, DMAP1, ENSG00000264914, MUC12-AS1,
PRICKLE1, RPS17P1, ZCCHC17, CCPG1, ZIM3, MDP1, DELEC1, AC091133.3, ATOH8, MIR193BHG, TRBV5-5, MTA3, APBB3, WDR73, CDK2, ENSG00000265883, APBB2, OGFRL1, VN1R76P, PSMA2P3, AC009227.2, RIT1, TEP1, DDX6, AC005041.3,
RNFT2, AC079385.3, TMEM120B, AC098850.1, SKIL, LOC124903101, SVIL-AS1, PEAK1, FAM184A, SMIM2-AS1, ENSG00000244382, ENSG00000249047, CADM3, ENSG00000249055, HS6ST1, RNA5SP527, OSBPL3, ABI2, AKAP13, ADGRE5, PLP2, SPACA9, ALDH3B2, PREB, NPM1P40,
FBXO30, GZMA, LGR6, SHANK2, C16orf89, AC013248.1, MTHFD2L, ENSG00000248278, ENSG00000236861, DDX24, TMTC2, AC068189.1, MEF2A, ETS2, SQLE, AOAH-IT1, SHH, IGHV1-24, ZNF56P, AC012640.1, NXN, TIMM21, ENSG00000280607, PLEKHG7, RNU4-2,
ABHD11, TXNDC9, ENSG00000255835, ENSG00000266561, ENSG00000235189, DISP3, LINC01787, RABL6, ALKBH7, SH2B3, DEPP1, RAB3A, AKR1C3, RNA5SP96, EXTL3, ITGA8, PTGES2, PLTP, LGR4, ENSG00000279074, YAP1, CITED4, DHX9, PNMT, TSC22D4,
LRP2BP, MIR4716, PIH1D2, RPS6KA3, SMUG1, ENSG00000277502, SPICP4, ENSG00000267121, MIR2114, RBM23, HNRNPA1P23, C20orf141, EDEM1, STON1-GTF2A1L, DKK2-AS2, ESCO1, ENSG00000265015, CRYBG1, MRPS12, MIR3922, AC005096.1, PLXNA2, ENSG00000263370, GARIN5A, TLR7,
C4orf54, UBE2T, IL18R1, ZNF84, ENSG00000247317, CNIH3, TTC9, RFX5-AS1, ENSG00000242797, ADCK1, XPO6, ENSG00000232756, RNLS, ANKRD2, PER1, ENSG00000278050, ENSG00000213786, PIK3R1, RNA5SP323, ENSG00000279205, CRAMP1, IGDCC3, NUSAP1, AC121764.1, PHF21A,
JADE2, MIR1205, SWSAP1, ENSG00000251348, CCL1, FOXN3, SSC4D, PTRH1, MIS18A, SP6, AL021408.1, GMPPA, MAP1LC3B, ZNG1A, RAN, ENSG00000248101, SEPTIN12, THSD4, SPART-AS1, NANOGNB, SDF4, ENSG00000268173, BCL2L15, GFPT2, ACAP3,
TGM2, SYAP1, ENSG00000271395, AFG3L1P, ENSG00000275589, PAX8-AS1, MTDH, ENSG00000255371, RPN2, ENSG00000221990, HDAC1, PCNX1, LRP4, STOML1, ZCCHC8, ENSG00000259023, OXCT1, PHOSPHO1, SLC17A6, SERINC4, ENSG00000266304, NOVA1, CAB39, TTC14, WDPCP,
CYP20A1, POLD1, ENSG00000259522, SNORD72, SLC31A1, ENSG00000267110, PLEKHA2, TPRG1L, CCNO-DT, MROH2B, RNU6-563P, IL4I1, SIGLEC6, CFTR, MAP2K2, HTR4, MDC1-AS1, TUBB8P7, C8orf76, C1orf216, PIK3R3, ENSG00000254708, TRBJ1-4, ANGPTL2, TCEAL3,
RAB30-DT, AAMP, ADAM19, AC100778.2, ENSG00000256650, MIR1243, ENSG00000260618, TBC1D10C, NFIC, ACLY, ZNF587B, ENSG00000231060, ANKZF1, LRRD1, RPL21P25, AC096736.2, MIR1273C, ARPC3, ENSG00000254119, CYP1A1, DNAJB9, ENSG00000265743, TRIM37, ENSG00000249996, RCC1L,
SNORA75, CDKN1A, PTPA, LCT-AS1, ENSG00000246263, CLSPN, RN7SKP233, AC006027.1, PERP, SVOPL, RNU7-74P, LINC01134, VRK3, USP7-AS1, GRM3, AL139317.3, AC004691.1, SLC14A2, ENSG00000277986, EEF2KMT, AL359636.1, AL356859.1, BORCS5, TRCG1P, GALNT11,
EVI2A, CEP83, MCTS2, ENSG00000261420, ADAMTS9-AS1, RNA5SP495, COMTD1, SLC27A4, TMA16, FGF21, EPB41, NAGPA, CSTF3-DT, OPALIN, NDUFAF5, LINC00173, MAPK1, ZWINT, PLB1, ABHD3, TCL1B, CCDC57, GDF15, KRT7-AS, ENSG00000254328,
DCAF12, ENSG00000215811, CSF3R, SF3B2, MS4A6A, PSMF1, CDS2, HERPUD1, ENSG00000269243, FBXW8, H1-2, PAF1, GCAWKR, SSU72-AS1, KIFC3, AC011731.1, SPAM1, MYL5, DDRGK1, U2SURP-AS1, LGALSL, PRPF39-DT, NDUFA13, RNU6-794P, RNF121,
ENSG00000235181, AC108516.1, ST6GALNAC6, YY1, PDLIM1, ZNF581, SDC4, ENSG00000273249, PACC1, APTR, ENSG00000283138, ENSG00000241146, ENSG00000261774, ZNF414, WDR90, LINC02714, SEC63P2, RBFOX3, COL25A1, AC023115.1, ARHGAP19, EFCAB7, AL591848.3, IQCB1, ETV5,
SH2D7, RPL3, WDR81, ENSG00000259079, ENAH, AC012150.2, FBXO46, SLC30A1, H3-3B, CCDC15, SNORA37, RCN2, AL358472.4, RICTOR, SMPDL3A, PRDX2, LOC105375483, LINC02843, RALBP1, GRIPAP1, COIL, ENSG00000224312, ZNF549, PLA2G12A, CLGN,
AC044849.1, ENSG00000256837, RBMXL1, TMEM140, GLIDR, RPAP1, MSR1, AL137009.1, ENSG00000241913, SMIM20, DOCK9, GAD1, DAPL1, AC090527.3, JUN, RPL7AP80, SP7, MTPAP, RIPOR2, RN7SL405P, RNF43, APOBEC3F, ENSG00000204403, BAG5, KCNMB4,
ENSG00000223797, RPS17P7, ENSG00000259161, MT1X, MZT2A, KLF10, CHKB, ENSG00000259557, CRTAM, PRDM4, TEX47, PLAT, DNAI3, SCARNA16, POLRMT, LOC124901405, FBXL17, OR1F2P, AL357500.1, KRT222, SKP1, ENSG00000283339, MIR1206, ENSG00000259827, ASCC1,
RNU6-692P, EGFLAM-AS2, AL121612.1, ENSG00000260874, LINC00898, AC020978.5, ENSG00000230237, AC097372.4, AC097532.2, MIR3143, SRBD1, TMC2, LINC02393, ENSG00000273046, RASA2-IT1, CEP290, ZNF716, CARMIL2, AC103925.1, ENSG00000245694, SAMD12, LINC00114, PSMD6-AS1, C12orf42, YIPF5,
AC022098.4, RAB3IP-DT, AC009961.1, HHIP, CDK5RAP2, NUDT21, CYMP-AS1, ENSG00000124097, RNA5SP512, LOC441179, ARHGEF1, LINC01569, RNA5SP449, STRA6, RRM1, STAU2, LINC01671, LINC01433, TMEM45A, ENSG00000280367, CD79A, AIF1, AC013509.1, JOSD2, D2HGDH,
SLC15A3, GNPTG, PPP2CB, NAA38, FNBP4, ENSG00000218793, SYK, ENSG00000224962, C10orf88B, GINS1, FASN, LINC01638, BATF, C1orf185, KLC2, TTC13, RPS15P2, AP001107.5, AF127577.3, BNIP3P37, KPNA6, CACNA2D2, GPN2, ENSG00000262660, ENSG00000213016,
YIF1A, AC116021.1, RCN1, PPARGC1B, AL355075.4, MAIP1, C6orf136, AC004839.2, RNU1-131P, RNF24, AL160313.1, USF2, HSPA12A, AC009970.1, DYM, ENSG00000225746, SLC66A3, LOC105375635, LINC02803, TMEM217, ENSG00000233275, RUFY2, CRYM, PRICKLE2, AL663074.1,
ADAR, ENSG00000254140, RPL34P22, EN2, ENSG00000216621, RNA5SP158, BISPR, FBXL12, EVI5, ZFX-AS1, RAD51C, RNU6-1116P, ANKMY1, HILPDA, MED4, RPL6P12, SMIM28, AC132825.3, ENSG00000272752, KRT1, CISD2, TUFT1, KRTAP12-3, AL121988.1, ENSG00000229626,
SCLY, EPHA4, AC144450.1, ACAA2, SATB2-AS1, TBC1D9-AS1, ENSG00000255379, ZNF302, FADS1, CTNNA2, FBN2, AL135905.1, CTNNA3, COX11, PPP3CC, ANTXR2, ENSG00000233367, DUOX1, RNU6-396P, WDR6, CCNJL, YTHDC2, EPDR1, NGLY1, ENSG00000267325,
ENSG00000224372, MMP17, DR1, NAXE, ENSG00000242770, MAP4K3-DT, CYP2C23P, BEX2, TRPM1, AC084018.1, MYO1D, DMTN, SNRPD1, GJA3, SLC25A40, LOC105375523, NDUFB8, DYNC2I1, AP000233.1, PPP4C, HSPA14, THRSP, CCDC32, ENSG00000280431, AL512380.2,
LOC100533628, ENSG00000237301, DRC9, KRT10-AS1, CAPN1, ENSG00000266117, TYW5, SSR1, LINC03052, TTC19, PTPRC, HOMEZ, LINC02724, ENSG00000237947, ENSG00000217078, RPA3, BAP1, POLR1B, LTBR, SRP68P3, ULBP3, RBCK1, ZNF415, LIMD2, IGLV1-36,
FAM86B3P, CIBAR1-DT, LINC02245, REEP3, MYL12A, ERH, VPS36, DDA1, TIPE3, LTB4R, BMS1P4-AGAP5, ZSWIM8, LNCATV, ENSG00000260608, GSDMA, ENSG00000238242, RSBN1L, AP003059.2, CPSF6, LRRC57, DONSON, LPAR5, PTGFR, COL9A2, PTPRS,
JMJD4, ACSM6, CFAP20, SP4, PJA2, AL441943.1, RAB2B, PCED1B-AS1, GPRASP1, GTF2F1, CLSTN3, ENSG00000220412, CRYZ, BCL9L, GRAMD1A, ZNF256, ENSG00000270714, LRRC14, TFIP11, LOC100130731, CYCSP55, ENO1, WDR7, ZNRF2, PFDN1P2,
ENSG00000262879, AL133396.2, ZNF763, LINC01360, LOC124900637, SELENOO, OSBPL7, SMAD3, CHST10, PLBD2, ZNF620, TRAV12-1, LINC00528, SLU7, RASL12, BNIP3P20, ENSG00000255198, AC012065.1, AL022067.1, LOC124900300, NAA50, GLOD4, CDC26, RPL5P14, CD9,
ENSG00000236790, IL7R, SYNJ1, ZNF681, LOC124903031, RND3, MIR3939, HADHA, ZNF514, AL732314.6, SLC68A1, ANXA4, LRRC75A, ENSG00000260658, METTL22, KF459542.1, MIR7977, PDE3B, AC007849.1, NINL, AC254633.1, LOC105379350, RPS16, HSPA2, MAP4K1,
SRSF7, LHX1, KATNBL1, TTBK2, KLHL7, CCR3, ENSG00000231909, LAIR2, RNU2-24P, MYCN, RBBP8, CFL2, SRR, ENSG00000258999, LINC00189, ENSG00000260861, ENSG00000283245, ZNF726, ENSG00000255054, NUDT15, ISLR2, ABCC1, ENSG00000251209, TRPC5OS, AC010504.1,
AC025048.1, TUBA4A, CACNA1C-IT2, GLIPR2, HNRNPA0, HSF2BP, MT-ATP6, NAA50P2, ENSG00000226803, RNU6-532P, ENSG00000245750, HCG18, ENTPD8, LIN52, SF3B5, RPS10P8, MET, BBS12, PABIR1, DBN1, ENSG00000236420, ZBTB39, N4BP2, CCDC142, AFP,
DAPK2, H2BC12, LMBR1, RFFL, AC092119.3, ENSG00000253237, IDS, LARP4, TUBGCP2, MIRLET7A1, RNU6-758P, TEX9, ENSG00000280265, AC067817.2, ENSG00000247872, LOC105379109, CD72, SNRPB, SLF1, LINC02331, XTBD1, AL117378.2, ENSG00000255121, TBC1D30, KCNS3,
MIR1302-3, RAB6C, AC131212.1, DUSP3, ENSG00000220378, SUGT1-DT, TANGO6, CCDC122, XPO5, BDP1, SNRNP27, RRP7BP, CFAP97D1, RPN1, ZFP3, NAIF1, MIR4734, ENSG00000279237, RPL36AP21, LAD1, H3C4, AC011379.1, NR3C2, DLGAP3, BRD8,
CGA, OIP5, AC078846.1, NOL8, LOXL1-AS1, SCD5, ENSG00000279840, METTL2B, TYSND1, LPCAT2, RNU6-992P, PRR13, CDCA4, ADPRHL1, PPP6R3, MIR1976, PXYLP1, MARK3, MAP4K5, RNA5SP242, TOGARAM2, RPL17P23, MCF2L, OR5M2P, ENSG00000260565,
CALHM6, AC116025.2, PCID2, CDK9, RIC1, HCN2, AL117335.1, TMED5, CLUL1, TPR, SAXO3, ENSG00000255885, RNU6-800P, OVOL1, MMS22L, KDM5D, CTXN2, RPL5, SEC1P, LPIN1, ENSG00000250500, POLL, BTN3A2, RNU6-1306P, ATP5MGP3,
CPSF7, SESN3, VXN, AL049569.1, AL731577.2, CNDP2, AL645939.4, ENSG00000275634, CAMTA1, ENSG00000229388, FBXW7, TOR1A, AP3S2, AC123905.1, SALL4, C15orf40, AC118754.2, RNA5SP213, IGLL1, LTB, FAM186A, LAMB1, SARNP, CTSL, DDI2,
PGGT1B, ENSG00000254692, CCDC77, GTF3C4, ARID5A, PPM1L, TCAM1P, TMEM161B, LRR1, ENSG00000267518, TPBG, ANO10, AKAP9, TTC7B-AS2, SEC22B, MTX3, CEP63, LINC01315, CFAP418, NLE1, AL121944.1, ENSG00000279796, RPL7AP13, PCDHB2, ATP1B3,
CDCA7L, POLR3A, NCBP2AS2, LDB1, WHSC1L2P, GOLGA3, PIN1, E2F4, MIGA1, PLEKHA7, GRHL2, SMAD4, AC104564.4, AZIN1, MED22, TMCO5A, AC234778.2, ENSG00000277444, PDCD7, AC084871.1, RNA5SP180, IGFBP7-AS1, CCDC59, GVQW3, METTL6,
CAMSAP2, FTCDNL1, KXD1, ENSG00000267530, TFF2, STK32C, KCNIP2, PALM, DIRAS2, SUSD6, ENSG00000218561, RNU6-466P, RNU6-694P, SMG5, ZNF789, METTL14, RNU4-72P, ENSG00000248491, PTGES3L-AARSD1, MNAT1, DDX10P1, DOCK7-DT, ENSG00000133808, PCNT, SERPINE1,
ENSG00000184220, ANGPT1, AL162258.2, NELFE, ALG10, LINC01425, SPTLC1P4, JAM3, UFL1, OAS1, AC025370.1, IGSF5, EVI2B, HPS3, GAR1, SORBS2, PLAAT3, ENSG00000259319, SCMH1, ENTPD6, RHPN1, AC055717.2, DHRS4-AS1, ENSG00000226912, LOLI1,
FABP5, MIR4470, PRC1, TMPRSS11F, ENSG00000251279, ANXA2R, LOC107985222, AC013726.1, ZC3H12D, UBE3C, YAE1-DT, AC087190.2, MAD2L1, LOC124900530, ABCD2, ENSG00000270347, BTLA, ZNF830, ENSG00000280671, UCKL1, AC096577.1, ARL8BP1, ADGRF3, IL2RG, ATIC,
CYP3A51P, DIPK2A, ENSG00000280054, NFIB, MINDY2-DT, CLTB, AC087752.3, SRP54, RANGAP1, HYDIN, ENSG00000279174, FNDC11, MIMS2, USP14, CERS2, ZNF280D, ACSL1, UNC13C, EZH2, LOC124900498, TDRD3, LOC100286997, ARHGEF19-AS1, CYP4F3, POU2AF1,
ENSG00000225728, KU-MEL-3, ENSG00000279886, MIR27B, ATP6V1B1, MIF4GD, COG7, ENSG00000259459, ZNRD2, AL118558.3, C21orf58, AL035071.2, MIR7845, WFDC13, ZNF100, ARL1, CT62, ADCY1, MAP7D1, ENSG00000259637, P3R3URF, RNU4-62P, PMF1, C18orf32, LIPH,
SLC37A1, ENSG00000231762, CEACAM21, ENSG00000230022, BCO2, ENSG00000277324, LOC283299, ENSG00000271474, PCDHGC4, PPCDC, ZDHHC18, ENSG00000241641, CFAP57, LRSAM1, ANAPC1P5, SLC6A4, RNU1-115P, EOLA1-DT, ANKRD36BP2, ENSG00000236714, MIR4480, MAP7D3, ENSG00000269961, RHOT1, AC092295.1,
AL445490.1, AC092590.1, ENSG00000223672, CREB3L4, LOC124903523, SPIN1, AQP7, DHRS1, MFSD11, FLG2, ENSG00000223475, ENSG00000272205, NR1D2, NORAD, LAMB4, COL4A6, ENSG00000278986, ENPP4, ENSG00000261215, C3orf85, AL080317.1, SLC4A10, NEDD8, ABCA7, MATN2,
ARL2, CHRNA5, LOC105375924, HIRIP3, AC012409.1, RNU7-51P, LINC02669, ZNF236, FRG1, TENT4B, ZNF35, RNASEH1-DT, ZNF511, PEF1, RPL26L1, MIR615, ENSG00000260990, Z93241.1, NHLH2, FNIP2, PRDX4, UBE2Q2, ENSG00000235366, ENSG00000257097, ENSG00000227790,
CHRNA9, AL355526.1, ENSG00000228611, CCDC175, TBR1, PUS1, EDNRA, ENSG00000235586, DDN, WASHC3, KHDRBS1, TOLLIP, SYBU, FTL, OS9, PDF, PPM1E, IFNG-AS1, RANBP17, ENSG00000279539, HSPBAP1, ENSG00000256155, AC005909.1, PIMREG, DESI2,
ENSG00000253852, SLC6A12, TCF4-AS1, U2AF1L4, GMPR2, ENSG00000261227, ENSG00000237423, LOC124901189, COL9A3, RPS4Y1P1, ENSG00000279992, BLOC1S5, LAPTM4A, HMGN3, SLC39A14, SCRN1, PLEKHO1, ENSG00000262636, LOC124901409, HDAC3, FRG2GP, DDX42, AC109597.2, LOC101927588, ENSG00000260159,
EPB41L2, AL161421.1, BLCAP, MIR545, PCNX4, WDSUB1, G3BP1, STAT6, NSUN6, ZNF486, AP002383.2, AC022884.1, AC007834.1, AC004448.1, ENSG00000206145, AC006960.3, TNRC6C-AS1, C6orf58, TMED7, RNU6-1276P, DCAF10, SLC4A11, ENSG00000237065, PLS1, LPGAT1-AS1,
ABCB6, ENSG00000253666, RN7SL774P, RPL35, ID2-AS1, FAM50A, RNASE11, POFUT4, CHCHD2, CHILL1, PITHD1, CASP1, TTC23, RBBP8-AS1, SAPCD2, AL590378.1, ENSG00000243810, KANK3, TNFSF13B, ADSS1, ENSG00000279513, AC006460.1, SENP7, RESP18, POLR2C,
ENSG00000279472, TRAF3, CNOT11, PPP3CB, PLAA, HTR1A, SEMA6A, PIK3R6, ENSG00000254367, BET1L, RPS3AP26, COBLL1, ENSG00000232104, MIR211, ZNF833P, NOBOX, ENSG00000254893, ATP10A, ENSG00000215790, SKA1, RBBP8NL, TMEM250, CABP1, RNU4-11P, ENSG00000253669,
BMS1, ZFAND2A, ENSG00000237637, ELAVL1, ENSG00000249330, ZNF692, CA14, AKAP1, PIM3, AC007991.3, FUT8, GREB1L-DT, ENSG00000279140, TRPC3, VPS26A, DRG2, RNU6-450P, AC010745.3, TSC22D1, GSTO1, CEP350, LINC01717, BBOX1, AC078880.1, GCSAML,
IGHV3-32, PGLS, MIR548V, MBL2, SLC25A5-AS1, ENSG00000229288, LAMTOR4, AC090260.1, FPR3, ERICH1, TST, MIR5684, FNTA, WDR41, PTK6, ZBED6, ENY2, LEO1, AC008115.2, ARMC5, RINL, RNU5F-8P, CYP2E1, ENSG00000272192, AC096649.1,
IPO4, AL139280.1, LTBP1, ASB13, CYP4Z1, AC133634.1, THOC2, LINC02833, CENPS-CORT, KCNC2, ENSG00000263063, SSR1P2, CACNG6, AC073957.2, KIAA0930, SET, ZNF524, DTNA, SPRING1, QRSL1, ACER1, PHF19, ENSG00000258476, AC008507.2, AL157373.2,
GATA3-AS1, ENSG00000232528, IGHV3-37, TACO1, TMEM245, AC008569.1, LINC03070, APCDD1L-DT, LOC400026, CBX4, ENSG00000223725, AC092119.2, PPFIBP1, TIAM2, ENSG00000254197, KRTAP2-3, AC001226.1, MTUS1, B3GALT5, MTOR, AC011455.1, BLNK, ENSG00000237205, VN1R65P, SSU72,
ENSG00000258675, FKBP10, LNCPOIR, AP000692.2, ENSG00000151067, S100PBP, AVL9, AP001178.1, SRCAP, SAP130, PICART1, MGAT3, WAC, IL4, NQO1-AS1, FEM1B, GLTP, ENSG00000262728, TSLP, GPR27, KIFC2, NKRF, ENSG00000280104, TPPP, OXTR,
AP000757.2, CNTNAP4, RASSF3, FJX1, ADTRP, DIS3L-AS1, PRSS3P3, DFFB, ZMYND12, TENT4A, MTX2, CCDC13-AS2, TLE1-DT, LINC01363, EIF3J, EXOG, ENSG00000272679, AF107885.2, SCAMP1-AS1, KRR1, FLT1, GH1, PI4KA, HMGB1, AC087620.1,
ENSG00000278448, ENSG00000259856, CYREN, MADD, ENSG00000223635, GDPD5, COL6A3, UBE2S, CT83, SPATA13, ENSG00000243349, TSEN34, ENSG00000274775, ENSG00000267986, SLAIN1, SLC25A39, GCKR, NYAP2, ENSG00000260778, AL133342.1, FXYD2, CHMP2B, MIR4710, PECR, BCL2A1,
XIST, RPL36A-HNRNPH2, UROS, ZNF688, ATP2C1, ODAD1, FARP2, ENSG00000283355, TMEM126A, STEAP2-AS1, SLC34A1, AC104961.1, USP35, USP15, ENSG00000254732, ENSG00000248475, ENSG00000258465, ZZEF1, SLC2A11, CXXC4, MIR4258, LL22NC01-81G9.3, WNT3, IGFBP4, AC010273.3,
MUL1, HCCAT5, ENSG00000228265, ATP8A1, ANXA3, ZNF77, BRAF, TMA7, SLC33A2, AC009120.5, LIFR, MIR4736, ENSG00000255369, CCZ1P1, LINC02611, LRCH1, IRF8, AC131235.3, CDC40, ZNF546, AP005328.1, LINC01564, SMIM7, CEP295, LRRC8A,
IQCE, AL138749.1, GJB6, ENSG00000279925, SKI, SNX32, ENSG00000227589, THSD7B, RPL10P3, TC2N, SEC14L1, LINC02569, ENSG00000231841, CRACR2B, PROZ, AC144836.1, LINC01553, MIX23, ENSG00000241098, ANKIB1, ENSG00000233396, ATF1, CLEC2B, L34079.3, RN7SL253P,
RPL34P29, PHC1, RNY3, GCNT1, MANEA-DT, MLX, AC048383.1, TMEM238L, ENSG00000260430, SNRPG, GALNT12, ENSG00000262990, LINC01800, EFTUD2, AC020661.2, KRT19, ENSG00000228288, ZNF582-DT, WDR18, SLC24A1, NUDT17, QRFP, ENSG00000240524, OR10N1P, TTC4,
AC004067.1, FAF1, LINC00885, AC008676.1, RNU6-490P, SLC25A16, ENSG00000253483, CCR8, HTATIP2, ARHGEF26, CENPP, CSNK1E, LINC02739, RPL18, NT5C, PROSER1, MYH9, MIR4449, SPOCK1, ZFP41, CLDN2, AC099676.1, ENSG00000225760, WBP2NL, H4C8,
VEPH1, EEF1B2, DPAGT1, ENSG00000271543, PEAR1, ZBTB38, ENSG00000271349, DHX33, AL353801.1, AC078880.4, ST7-OT4, LINC02614, SDHAF2, SHB, SYS1, DVL1, ENSG00000264193, DAG1, RN7SKP97, ENSG00000280048, SNORA36B, TRNT1, ENSG00000250938, AC027801.3, PGM2,
ZNF622, TEX26-AS2, RPL11P1, PIP5K1B, ENSG00000224311, ENSG00000227540, MIR4505, ENSG00000264589, URM1, SIRT3, LGALS8, CIMAP1B, CALM2, ENSG00000198106, SGSH, AC008759.3, CWH43, AC007383.3, RNF217-AS1, ENSG00000224988, AL691403.2, MSX2, RNF26, TGOLN2, NFYA,
SMCHD1, RNU6-912P, KLHDC4, TMEM59, MIR875, AL353052.1, C19orf81, NFYB, PKD1L2, PDE4D-AS1, PLEKHM3, PLEKHM1P1, ANKLE2, ENSG00000267526, DYNC1LI2, HOXC5, ADAMTS18, ZNF175, DKKL1, KIAA1958, HCG20, ZNF503-AS2, ENSG00000249515, RPL37AP9, SLC35G1,
AC018814.1, LAMTOR2, LINC00710, ABALON, LINC00863, DUX4, ENSG00000266929, RNA5SP160, HNRNPM, AL136301.1, AC009812.3, ATRNL1, GRWD1, IQSEC1, RTN1, ADAMTS9, C1GALT1, VARS2, AMANZI, DENR, HTD2, PCDH7, ENSG00000273570, SUMO3, CHD8,
AD000671.3, NECTIN1, AP002770.1, USP17L24, TFCP2, ENSG00000218996, CDCA7, ENSG00000259088, MCM6, CYSRT1, EAF1, PDZK1, SLC35D1, AL139384.2, ENSG00000248236, LINC01998, CACNG4, DAB1-AS1, CCDC121, STX5-DT, ENSG00000274732, RNU6-128P, ACYP2, LOC101927237, ENSG00000279450,
DTX3, ANKRD22, SEMA3E, SAP30L-AS1, RNU6-376P, POMP, LINC02291, LINC01192, HSPH1, ENSG00000229399, CD247, RPL14P2, PTEN, AUP1, TNFAIP1, ITGA11, FLJ33534, DHODH, POFUT3, SPNS2, ENSG00000224129, CUTC, RAP1GAP2-AS1, LACC1, SRGAP1,
VMO1, CDH8, ACBD5, SLN, ARMC1, MIR4466, ERLIN2, PPP1R37, RPS6KL1, MGAT2, H2AZ2-DT, CFAP298, JCAD, ENSG00000259577, SPATA33, KLHL3, ENSG00000281126, UGT2B15, RNU7-181P, ENSG00000242186, RNU6-864P, USP45, AC026726.1, AC021146.12, CRTAC1,
AL034548.1, ENSG00000274755, SCAT8, ZBTB11-AS1, SLC48A1, TMEM100, ENSG00000255992, DPEP1, ENSG00000273341, Z99755.2, ENSG00000277013, GPR39, SMIM35, PAQR5, AGO2, RPL31P51, PLXDC1, AL355306.2
